Pathway: NADH to cytochrome bd oxidase electron transfer I
Species: Mus musculus
Database: MouseCyc, ConsensusPathDB

Genes (53):
- Coxfa4 (cytochrome c oxidase associated subunit FA4)
- Coxfa4l2 (cytochrome c oxidase associated subunit FA4L2)
- ENSMUSG00000083380
- ENSMUSG00000111727
- mt-Nd1 (NADH dehydrogenase 1, mitochondrial)
- mt-Nd2 (NADH dehydrogenase 2, mitochondrial)
- mt-Nd3 (NADH dehydrogenase 3, mitochondrial)
- mt-Nd4 (NADH dehydrogenase 4, mitochondrial)
- mt-Nd4l (NADH dehydrogenase 4L, mitochondrial)
- mt-Nd5 (NADH dehydrogenase 5, mitochondrial)
- mt-Nd6 (NADH dehydrogenase 6, mitochondrial)
- Ndufa1 (NADH:ubiquinone oxidoreductase subunit A1)
- Ndufa10 (NADH:ubiquinone oxidoreductase subunit A10)
- Ndufa11 (NADH:ubiquinone oxidoreductase subunit A11)
- Ndufa12 (NADH:ubiquinone oxidoreductase subunit A12)
- Ndufa13 (NADH:ubiquinone oxidoreductase subunit A13)
- Ndufa2 (NADH:ubiquinone oxidoreductase subunit A2)
- Ndufa3 (NADH:ubiquinone oxidoreductase subunit A3)
- Ndufa5 (NADH:ubiquinone oxidoreductase subunit A5)
- Ndufa6 (NADH:ubiquinone oxidoreductase subunit A6)
- Ndufa7 (NADH:ubiquinone oxidoreductase subunit A7)
- Ndufa8 (NADH:ubiquinone oxidoreductase subunit A8)
- Ndufa9 (NADH:ubiquinone oxidoreductase subunit A9)
- Ndufab1 (NADH:ubiquinone oxidoreductase subunit AB1)
- Ndufaf1 (NADH:ubiquinone oxidoreductase complex assembly factor 1)
- Ndufaf2 (NADH:ubiquinone oxidoreductase complex assembly factor 2)
- Ndufaf3 (NADH:ubiquinone oxidoreductase complex assembly factor 3)
- Ndufaf4 (NADH:ubiquinone oxidoreductase complex assembly factor 4)
- Ndufb1 (NADH:ubiquinone oxidoreductase subunit B1)
- Ndufb10 (NADH:ubiquinone oxidoreductase subunit B10)
- Ndufb11 (NADH:ubiquinone oxidoreductase subunit B11)
- Ndufb11b (NADH:ubiquinone oxidoreductase subunit B11B)
- Ndufb2 (NADH:ubiquinone oxidoreductase subunit B2)
- Ndufb3 (NADH:ubiquinone oxidoreductase subunit B3)
- Ndufb4 (NADH:ubiquinone oxidoreductase subunit B4)
- Ndufb5 (NADH:ubiquinone oxidoreductase subunit B5)
- Ndufb6 (NADH:ubiquinone oxidoreductase subunit B6)
- Ndufb7 (NADH:ubiquinone oxidoreductase subunit B7)
- Ndufb8 (NADH:ubiquinone oxidoreductase subunit B8)
- Ndufb9 (NADH:ubiquinone oxidoreductase subunit B9)
- Ndufc1 (NADH:ubiquinone oxidoreductase subunit C1)
- Ndufc2 (NADH:ubiquinone oxidoreductase subunit C2)
- Ndufs1 (NADH:ubiquinone oxidoreductase core subunit S1)
- Ndufs2 (NADH:ubiquinone oxidoreductase core subunit S2)
- Ndufs3 (NADH:ubiquinone oxidoreductase core subunit S3)
- Ndufs4 (NADH:ubiquinone oxidoreductase core subunit S4)
- Ndufs5 (NADH:ubiquinone oxidoreductase core subunit S5)
- Ndufs6 (NADH:ubiquinone oxidoreductase core subunit S6)
- Ndufs7 (NADH:ubiquinone oxidoreductase core subunit S7)
- Ndufs8 (NADH:ubiquinone oxidoreductase core subunit S8)
- Ndufv1 (NADH:ubiquinone oxidoreductase core subunit V1)
- Ndufv2 (NADH:ubiquinone oxidoreductase core subunit V2)
- Ndufv3 (NADH:ubiquinone oxidoreductase core subunit V3)
